Organism: Bos taurus
Source: Gene Ontology annotations
Aspect: biological process
Evidence codes: IBA biological aspect of ancestor; IDA direct assay; ISS sequence or structural similarity

Genes annotated directly (2):
- MTIF2: involved in, IDA PMID:12095986; IBA
- MTIF3: involved in, IBA; ISS PMID:12095986

GO term: mitochondrial translational initiation
The process preceding formation of the peptide bond between the first two amino acids of a protein in a mitochondrion. This includes the formation of a complex of the ribosome, mRNA, and an initiation complex that contains the first aminoacyl-tRNA.
Identifier: GO:0070124
Synonyms: mitochondrial translation initiation
Parent terms: is a translational initiation; part of mitochondrial translation
